adrenal cortical adenoma
Homo sapiens, Alliance of Genome Resources disease annotations

An adrenal adenoma that is a benign tumor of the adrenal cortex.

Identifier: DOID:0050891
Synonyms: adrenal cortical adenomas; adrenocortical adenoma; adrenocortical adenomas; Conn's disease; Conn Adenoma; Conn adenomas
Parent terms: is a adrenal adenoma; is a Adrenal Cortex Neoplasms
Evidence codes: IAGP association of genotype and phenotype; IEP expression pattern

Associated genes (3):
- CYP11B1 (cytochrome P450 family 11 subfamily B member 1): marker, IEP PMID:12457455
- CYP11B2 (cytochrome P450 family 11 subfamily B member 2): marker, IEP PMID:12457455
- PRKACA (protein kinase cAMP-activated catalytic subunit alpha): implicated, IAGP PMID:24855271
